Organism: Homo sapiens
Source: DGIdb

Targets (9):
- BRAF (B-Raf proto-oncogene, serine/threonine kinase): JAX-CKB
- CDKN2A (cyclin dependent kinase inhibitor 2A): JAX-CKB
- EPHB2 (EPH receptor B2): TTD
- FBXW7 (F-box and WD repeat domain containing 7): JAX-CKB
- HRAS (HRas proto-oncogene, GTPase): JAX-CKB
- MAP2K1 (mitogen-activated protein kinase kinase 1): JAX-CKB
- MAPK1 (mitogen-activated protein kinase 1): inhibitor; ChEMBL, GuideToPharmacology, TTD
- MAPK3 (mitogen-activated protein kinase 3): inhibitor; ChEMBL, GuideToPharmacology, TTD
- NRAS (NRAS proto-oncogene, GTPase): JAX-CKB

Compound: ULIXERTINIB
